Organism: Homo sapiens
Source: Human Protein Atlas

Genes (355):
AATF, ABHD12, ABHD8, ABR, ACADVL, ACAP3, ACSF2, ADRB2, ADRM1, AGPAT3, AGPS, ALDH3B1, ALG13, ANKRD54, AP1G2, AP1M1, AP3S1, AP4M1, AP5Z1, ARG2, ARHGAP4, ARHGDIA, ARL6IP4, ARRB2, ARRDC1,
ASB2, ASCC2, ASL, ATF7, ATOSB, ATP13A1, ATP6V0C, AUP1, AURKA, B3GALT4, BAG6, BAK1, BAX, BBS10, BCAP31, BCL7B, BLOC1S1, BLVRA, BMF, BOP1, BTBD1, BTBD6, C1orf122, C4orf33, CALM3,
CAMKK2, CAP1, CAPZB, CBR1, CC2D1A, CCDC117, CCDC170, CCNL2, CD101, CD151, CD300LF, CDC5L, CDIP1, CDK5RAP3, CEP85, CHLSN, CHMP6, CIB1, CLN5, CLPTM1, CNIH4, COMMD5, COMMD7, CORO7, CPLANE2,
CPT2, CRELD1, CSGALNACT2, CSK, CYB5R3, DCAF6, DCTN1, DENND10, DERPC, DGAT1, DHRS1, DHRS7B, DIAPH1, DIAPH2, DOK2, DRAP1, DYNLRB1, EDN1, EEFSEC, EFCAB11, EFL1, EIF2B1, EIF4EBP2, EML3, ENSG00000241489,
ENSG00000260914, ENSG00000261717, EPN1, ETFDH, EXOC7, FAAP24, FAM110A, FAM114A2, FAM32A, FAM50A, FAM78A, FAM89B, FAM91A1, FANCA, FBP1, FBXO6, FDPS, FNDC10, FNTA, GAK, GALC, GALNT10, GBE1, GET4, GFRA2,
GLRX2, GPBP1L1, GPI, GPR137, GPR137B, GPS2, GRINA, GRK6, GUF1, GXYLT1, H2AZ1, HAGH, HARS2, HAUS7, HAUS8, HDAC10, HDAC6, HMG20B, HMGB3, HPS1, HSD17B1, HSF1, HYAL2, IFFO1, IFNAR2-IL10RB,
IFT27, IKBKG, IL18BP, ILK, INSIG2, INTS15, IPO9, ITGA4, ITSN1, JMJD6, KAT5, KATNB1, KCTD15, KDM1B, KHNYN, KIF23, KLC1, KSR1, LARS2, LFNG, LGALS9, LKAAEAR1, LLPH, LMO2, LPCAT3,
LRRC37A2, MAP3K11, MAPK7, MAST2, MCRIP2, MCRS1, ME2, MED16, MELK, MEMO1, MGLL, MICOS10, MIER2, MLH1, MMEL1, MPC1, MRPL23, MSANTD2, MTCH1, MTIF2, MUL1, NAA60, NANP, NDOR1, NDUFA6,
NECAB3, NKAPL, NOL12, NOP9, NSDHL, NSMF, NUDT16, NUP93, OGFOD2, OPRL1, ORMDL2, OXSR1, P2RY2, PAQR7, PARP12, PARP6, PCTP, PDE4A, PDK4, PEDS1, PEDS1-UBE2V1, PHKG2, PIK3C3, PKN1, PMFBP1,
PML, PNKD, PNKP, PNPLA6, POLDIP2, POLR3K, POMGNT1, POP7, PPCDC, PPCS, PPFIA4, PPM1H, PPM1L, PPM1N, PPP1CA, PPP1R12C, PPP2R1A, PRADC1, PRELID1, PRICKLE3, PRR11, PSEN2, PSMB8, PSMC6, PSMD2,
PSMD3, PSMD4, PSTPIP2, PTPN9, RAB11B, RAB5IF, RABIF, RGS19, RIC1, RIN3, RING1, RIPK2, RMDN1, RNASET2, RNF4, RNF40, RNPEP, RNPEPL1, RPA4, RPS6KB2, RPUSD1, S100Z, SANBR, SASH3, SCGB3A1,
SCLY, SCP2, SF3B4, SHC1, SIGLEC10, SIGLEC11, SIGLEC7, SIK2, SIN3B, SLC25A13, SLC25A35, SLC27A3, SLC30A5, SLC35A5, SLC38A10, SLC38A9, SLC4A8, SLC66A3, SLC67A1, SLX1A, SLX1B, SMG5, SNAPC2, SNAPC3, SNX15,
SNX21, SNX5, SORT1, SPATA6, SPG11, SPPL2A, SPRYD3, SRBD1, STARD3NL, STBD1, SVBP, TADA3, TAPBPL, TBCB, TBXAS1, TDRD7, TESC, TEX261, TLN1, TMED1, TMEM150A, TMEM222, TMEM229B, TRPC6, TSC2,
TSN, TXNRD2, TYMP, UBAC1, UBASH3B, UBE2D4, UBE2E3, UGGT2, ULK2, UNC119, VIPAS39, VMA22, VPS16, VPS4A, WSB2, XPO7, YBX1, YDJC, YWHAH, ZBTB45, ZFAND2A, ZFYVE1, ZFYVE21, ZHX1-C8orf76, ZMAT5,
ZNF41, ZNF668, ZNF674, ZNF780A, ZPR1

Gene class: Blood expression cluster 25: Non-specific - Unknown function
